Organism: Candida albicans SC5314
Source: Gene Ontology annotations
Aspect: biological process
Evidence codes: IBA biological aspect of ancestor

Genes annotated directly (1):
- CYB2 (Cyb2p): involved in, IBA

Further genes annotated to more specific terms (4):
- DLD1 (Dld1p)
- GRP2 (Grp2p)
- DLD2 (D-lactate dehydrogenase)
- CAALFM_C100630WA (uncharacterized protein)

GO term: lactate metabolic process
The chemical reactions and pathways involving lactate, the anion of lactic acid.
Identifier: GO:0006089
Synonyms: 2-hydroxypropanoate metabolic process; 2-hydroxypropanoate metabolism; alpha-hydroxypropionate metabolic process; alpha-hydroxypropionate metabolism; lactate metabolism
Parent terms: is a monocarboxylic acid metabolic process
Child terms with annotated genes: pyruvate fermentation to lactate (1); lactate catabolic process (3)
